Transcription factor: HES6 (hes family bHLH transcription factor 6)
Species: Homo sapiens
Database: ChEA3 tissue library, lymphatic
Content: genes co-expressed with the factor in samples of this tissue

Co-expressed genes (300):
KLK3, KLK2, UGT2B28, TRIM49D1, SORD, TRIM53BP, MBOAT2, TMPRSS2, RP11-599B13.9, RP11-726G23.12, TRIM49D2, ABHD2, ABCC4, SPDEF, NCAPD3, PGBD4P8, ACSL3, DHCR24, CLDN8, KLK4, LIMCH1, AMD1, RP11-700F16.2, UGT2B24P, C1orf116,
AC018865.11, MAGEA2B, TRIM53AP, RP11-140C18.2, ACACA, ELOVL7, NKX3-1, ATG12P2, SLC45A3, OR8G3, RPL12P20, ODC1, AC067940.1, CYP4F27P, MPC2, ENDOD1, MTND3P2, ZNF812P, PEX10, SMS, ARHGAP42P1, KLKP1, KB-1562D12.3, RP11-15B17.2, FOXD4,
RP11-1315F8.2, GNMT, STK39, PGM3, PLPP6, CLGN, KLF2P3, CLDN12, RNF225, ARFGEF3, COX6CP15, STYXL2, TRGJP, CREB3L4, TMEM125, RHOU, SP9, RP11-525G12.1, KRT8, C9orf152, CXADRP2, CARTPT, FADS2, CYP4F30P, DBI,
CENPN, SYCE3, LAMA3, GAGE13, COX7B2, MIA3, GAGE12H, RP11-566K19.8, USP24P1, CH17-38B12.4, HERC3, ARHGAP42P2, OR8F1P, ECI2, RAB6D, RP11-26J3.4, OR8B1P, ZG16B, DNASE2B, GTF2IP6, RP11-566K19.11, SHROOM3, MAPK6, MNMIP1, CALR4P,
POTEB, RP11-142C4.4, OR52E4, AMACR, GTF2IP3, CHRNA2, RP11-346C16.6, RAB6C-AS1, UGT2B25P, DEGS1, TRGJ1, TRGJ2, POTEI, HOMER2, MAOA, RP1-207H1.2, APPBP2, MESP1, OR52E7P, GPR158, POTEE, STX19, RP11-163O19.10, PHF2P2, MAGEA12,
OTUD7B, KLK15, OR52Q1P, EGF, UAP1, RP11-341B24.3, BBS4, CTD-2265D6.2, GS1-594A7.5, FAR2P4, IGHV1OR15-6, RP11-34H11.6, RAB4A, RDH11, OR8C1P, RP11-137L10.5, PLA2G4F, RP11-20I6.1, RP11-1084J3.3, TRIM36, JPT2, ZNF519P2, WSB2, GLYATL1P4, AMTN,
OR10D3, TAFA4, RP11-32B5.2, NDRG1, MSMB, CTA-444M12.3, GAGE12F, GAGE12G, SCD, SETD7, FSHB, CLDN7, RP11-812E19.5, RP11-533K9.3, OR8B4, AC018865.5, MTMR9, FOXD4L5, AHCYP8, FASN, CSAG1, MYO6, MAGEA3, HMGCR, RP11-285M22.2,
FECH, AMELX, POTEF, WI2-2118C23.2, MAGEC2, BX072566.1, CYP2C19, RP11-393N4.1, VCY, VCY1B, PLPP5, MAP9, CYP4F62P, RP11-419C19.1, GLYATL1P2, RP11-536C10.13, SAR1B, CDRT15P10, OR8D1, MEAF6, USP54, HMGN1P12, SORD2P, RP11-536C10.20, SLC35F2,
TPD52, CYB5A, RP1-206D15.5, TCAF1, RWDD2A, AC124312.1, AC073869.2, GLYATL1, PFKFB2, DBT, ACAD8, IDH1, PGAM1P4, BCAP29, RP11-49I11.3, AC133551.1, STEAP1, MTND1P34, TP53TG3F, SNX18P2, MTND4P10, RP11-191L9.5, AC009237.2, GRHL2, MAGEA6,
NEDD4L, OR8G7P, PPP1CB, RP11-56P9.5, EPB41L4B, IMPDH1P6, KCNN2, RP11-400G3.3, SACK1A, OR8D2, RPL35P6, PAK1IP1, TMEM52, MTND5P20, OR8G5, CSAG4, RP11-498E11.2, MTND2P11, PRKAA1, EDEM3, COX7A2P1, OR8X1P, PLA2G12A, RP11-618I10.4, FYRD1,
KRT18, NAT1, SERBP1P4, RP11-299A16.1, FAAH, CANT1, PKP3, IGHV3OR16-16, AC142525.1, SLC9A2, RP11-241F15.10, RAB6C, CNDP2, OR5B2, NF1P2, PATE3, GSR, IL1RAPL1, ZNG1A, GFM1, CMTM4, MRPS35, PALS1, TMPRSS11E, CDS1,
TMEFF2, KB-1269D1.8, IGHVIII-76-1, RLN1, SERP1, FAR2P1, BCAS2P1, ALDH6A1, H4C10P, FOXA1, OR52E6, OR8B9P, NBEAP1, RP11-712B9.5, DHRS7, MAGEA2, KB-1562D12.2, OR8B8, PNLIPRP3, CSPG5, AP1M2, TP53TG3B, BNIP3P39, RP11-419C19.3, CARS1P2
